Transcription factor: DDIT3 (DNA damage inducible transcript 3)
Species: Homo sapiens
Database: TransmiR v3, ChIP-seq

Level 1: binding at a predicted promoter (187):
hsa-mir-10395, hsa-mir-10396a, hsa-mir-10396b, hsa-mir-103a-2, hsa-mir-10400, hsa-mir-10401, hsa-mir-10525, hsa-mir-10526, hsa-mir-11401, hsa-mir-1181, hsa-mir-1200, hsa-mir-12119, hsa-mir-12122, hsa-mir-12126, hsa-mir-12128, hsa-mir-12133, hsa-mir-12136, hsa-mir-1234, hsa-mir-1245a, hsa-mir-125b-1, hsa-mir-1286, hsa-mir-1289-1, hsa-mir-1293, hsa-mir-1302-10, hsa-mir-1302-2,
hsa-mir-1302-3, hsa-mir-1302-5, hsa-mir-1303, hsa-mir-146a, hsa-mir-146b, hsa-mir-1538, hsa-mir-181a-2, hsa-mir-181b-2, hsa-mir-181c, hsa-mir-181d, hsa-mir-1910, hsa-mir-199a-1, hsa-mir-219a-1, hsa-mir-221, hsa-mir-222, hsa-mir-2467, hsa-mir-2682, hsa-mir-26b, hsa-mir-30a, hsa-mir-30b, hsa-mir-30d, hsa-mir-3122, hsa-mir-3124, hsa-mir-3137, hsa-mir-3142,
hsa-mir-3148, hsa-mir-3159, hsa-mir-3174, hsa-mir-3179-1, hsa-mir-3179-2, hsa-mir-3179-3, hsa-mir-3179-4, hsa-mir-3183, hsa-mir-3188, hsa-mir-3189, hsa-mir-3193, hsa-mir-3194, hsa-mir-3196, hsa-mir-3202-1, hsa-mir-342, hsa-mir-3605, hsa-mir-3606, hsa-mir-3614, hsa-mir-3619, hsa-mir-3648-1, hsa-mir-3648-2, hsa-mir-3688-2, hsa-mir-3926-2, hsa-mir-3928, hsa-mir-3929,
hsa-mir-3940, hsa-mir-3943, hsa-mir-424, hsa-mir-4258, hsa-mir-4263, hsa-mir-4280, hsa-mir-4289, hsa-mir-4298, hsa-mir-4310, hsa-mir-4425, hsa-mir-4440, hsa-mir-4441, hsa-mir-4465, hsa-mir-4470, hsa-mir-4472-2, hsa-mir-4492, hsa-mir-4503, hsa-mir-4515, hsa-mir-4518, hsa-mir-4632, hsa-mir-4642, hsa-mir-4645, hsa-mir-4648, hsa-mir-4660, hsa-mir-4669,
hsa-mir-4672, hsa-mir-4691, hsa-mir-4706, hsa-mir-4728, hsa-mir-4733, hsa-mir-4737, hsa-mir-4738, hsa-mir-4746, hsa-mir-4751, hsa-mir-4753, hsa-mir-4773-2, hsa-mir-4793, hsa-mir-4796, hsa-mir-4797, hsa-mir-483, hsa-mir-484, hsa-mir-5004, hsa-mir-503, hsa-mir-5087, hsa-mir-5194, hsa-mir-548aq, hsa-mir-548e, hsa-mir-548f-3, hsa-mir-548s, hsa-mir-548u,
hsa-mir-554, hsa-mir-5580, hsa-mir-564, hsa-mir-568, hsa-mir-5690, hsa-mir-5696, hsa-mir-5787, hsa-mir-584, hsa-mir-603, hsa-mir-6076, hsa-mir-6090, hsa-mir-613, hsa-mir-624, hsa-mir-626, hsa-mir-635, hsa-mir-640, hsa-mir-649, hsa-mir-6505, hsa-mir-6506, hsa-mir-661, hsa-mir-663a, hsa-mir-664a, hsa-mir-6721, hsa-mir-6724-1, hsa-mir-6724-2,
hsa-mir-6724-3, hsa-mir-6724-4, hsa-mir-6730, hsa-mir-6731, hsa-mir-6737, hsa-mir-6738, hsa-mir-6772, hsa-mir-6773, hsa-mir-6775, hsa-mir-6785, hsa-mir-6796, hsa-mir-6800, hsa-mir-6814, hsa-mir-6825, hsa-mir-6833, hsa-mir-6835, hsa-mir-6842, hsa-mir-6843, hsa-mir-6859-2, hsa-mir-6860, hsa-mir-6871, hsa-mir-6883, hsa-mir-6889, hsa-mir-6891, hsa-mir-7-3,
hsa-mir-7113, hsa-mir-7844, hsa-mir-7846, hsa-mir-7847, hsa-mir-7850, hsa-mir-7973-2, hsa-mir-7976, hsa-mir-8078, hsa-mir-922, hsa-mir-9898, hsa-mir-9903, hsa-mir-9986

Level 2: binding at a promoter supported by high-throughput data (215):
hsa-mir-7704, hsa-mir-2909, hsa-mir-6776, hsa-mir-4435-2, hsa-mir-6802, hsa-mir-106b, hsa-mir-1193, hsa-mir-382, hsa-mir-3909, hsa-mir-620, hsa-mir-6895, hsa-mir-611, hsa-mir-411, hsa-mir-154, hsa-mir-485, hsa-mir-638, hsa-mir-7854, hsa-mir-499a, hsa-mir-539, hsa-mir-6886, hsa-let-7f-1, hsa-mir-1185-2, hsa-mir-136, hsa-mir-4748, hsa-mir-1243,
hsa-mir-2277, hsa-mir-100, hsa-mir-3680-1, hsa-mir-3121, hsa-mir-543, hsa-mir-6125, hsa-mir-323b, hsa-mir-1254-1, hsa-mir-21, hsa-mir-4506, hsa-mir-10b, hsa-mir-337, hsa-mir-5697, hsa-mir-4695, hsa-mir-431, hsa-mir-369, hsa-mir-4786, hsa-mir-380, hsa-mir-5702, hsa-mir-632, hsa-mir-329-1, hsa-mir-3134, hsa-mir-376a-2, hsa-let-7a-3, hsa-mir-558,
hsa-mir-6741, hsa-mir-1226, hsa-mir-6859-1, hsa-mir-6852, hsa-mir-93, hsa-mir-583, hsa-mir-5009, hsa-mir-25, hsa-mir-4803, hsa-mir-6875, hsa-mir-1302-11, hsa-mir-937, hsa-mir-1288, hsa-mir-6759, hsa-mir-647, hsa-mir-496, hsa-mir-580, hsa-mir-6780b, hsa-mir-3115, hsa-mir-3157, hsa-mir-409, hsa-mir-6827, hsa-mir-576, hsa-mir-4435-1, hsa-mir-4777,
hsa-mir-4727, hsa-mir-6879, hsa-mir-432, hsa-mir-3160-1, hsa-mir-127, hsa-mir-1825, hsa-mir-300, hsa-mir-544a, hsa-mir-140, hsa-mir-548aw, hsa-mir-4769, hsa-mir-4804, hsa-let-7a-2, hsa-mir-762, hsa-mir-1914, hsa-mir-1278, hsa-mir-4307, hsa-mir-6878, hsa-mir-3662, hsa-mir-6735, hsa-mir-5091, hsa-mir-8072, hsa-mir-3177, hsa-mir-379, hsa-mir-6504,
hsa-mir-95, hsa-mir-103a-1, hsa-mir-138-1, hsa-mir-4745, hsa-mir-588, hsa-mir-770, hsa-mir-381, hsa-mir-625, hsa-mir-1197, hsa-mir-6783, hsa-mir-654, hsa-mir-6719, hsa-mir-299, hsa-mir-7106, hsa-mir-433, hsa-mir-376c, hsa-mir-8082, hsa-mir-6766, hsa-mir-1296, hsa-mir-493, hsa-mir-6894, hsa-mir-1305, hsa-mir-6856, hsa-mir-6849, hsa-mir-1908,
hsa-mir-1238, hsa-mir-541, hsa-mir-4482, hsa-mir-6848, hsa-mir-5001, hsa-let-7i, hsa-mir-6803, hsa-mir-4485, hsa-mir-324, hsa-mir-548d-1, hsa-mir-1185-1, hsa-mir-656, hsa-mir-7111, hsa-mir-5047, hsa-mir-4647, hsa-mir-6516, hsa-mir-3128, hsa-mir-4655, hsa-mir-1292, hsa-mir-4750, hsa-mir-494, hsa-mir-4448, hsa-let-7a-1, hsa-mir-378d-2, hsa-mir-6758,
hsa-mir-616, hsa-mir-668, hsa-mir-665, hsa-mir-412, hsa-mir-6892, hsa-mir-28, hsa-mir-6874, hsa-mir-761, hsa-mir-6743, hsa-mir-134, hsa-mir-6804, hsa-mir-376b, hsa-mir-6853, hsa-mir-4721, hsa-mir-495, hsa-mir-939, hsa-mir-10a, hsa-mir-3163, hsa-mir-889, hsa-mir-4685, hsa-mir-3917, hsa-mir-4293, hsa-mir-7641-2, hsa-mir-1290, hsa-mir-4763,
hsa-mir-4744, hsa-mir-3651, hsa-mir-1236, hsa-mir-6793, hsa-mir-6872, hsa-mir-370, hsa-mir-29a, hsa-mir-758, hsa-mir-7161, hsa-mir-487b, hsa-mir-4775, hsa-mir-323a, hsa-mir-29b-1, hsa-mir-591, hsa-mir-5094, hsa-mir-6859-3, hsa-mir-6836, hsa-mir-4444-1, hsa-mir-329-2, hsa-mir-6832, hsa-mir-600, hsa-mir-5096, hsa-mir-4646, hsa-mir-655, hsa-mir-377,
hsa-let-7d, hsa-mir-1248, hsa-mir-3064, hsa-mir-4723, hsa-mir-612, hsa-mir-6778, hsa-mir-410, hsa-mir-3150a, hsa-mir-711, hsa-mir-6726, hsa-mir-6742, hsa-mir-487a, hsa-let-7b, hsa-mir-614, hsa-mir-376a-1
